Organism: Mus musculus
Source: PathWhiz, Enrichment Map gene sets
Note: members projected from human orthologs

Genes (21):
- Acat2 (acetyl-Coenzyme A acetyltransferase 2)
- Cyp51 (cytochrome P450, family 51)
- Dhcr24 (24-dehydrocholesterol reductase)
- Ebp (EBP cholestenol delta-isomerase)
- Fdft1 (farnesyl diphosphate farnesyl transferase 1)
- Fdps (farnesyl diphosphate synthetase)
- Ggps1 (geranylgeranyl diphosphate synthase 1)
- Hmgcr (3-hydroxy-3-methylglutaryl-Coenzyme A reductase)
- Hsd17b7 (hydroxysteroid (17-beta) dehydrogenase 7)
- Idi1 (isopentenyl-diphosphate delta isomerase)
- Lipa (lipase A, lysosomal acid type)
- Lss (lanosterol synthase)
- Msmo1 (methylsterol monoxygenase 1)
- Mvd (mevalonate (diphospho) decarboxylase)
- Mvk (mevalonate kinase)
- Nsdhl (NAD(P) dependent steroid dehydrogenase-like)
- Pmvk (phosphomevalonate kinase)
- Sc5d (sterol-C5-desaturase)
- Soat1 (sterol O-acyltransferase 1)
- Sqle (squalene epoxidase)
- Tm7sf2 (transmembrane 7 superfamily member 2)

Pathway: Smith-Lemli-Opitz Syndrome (SLOS)
Identifier: PW000095
